# GOMF_DEATH_RECEPTOR_BINDING

Organism: Homo sapiens
Source: MSigDB 2026.2.Hs, GO molecular function

death receptor binding

Members (17):
BEX3, BID, CASP3, CASP8, CASP8AP2, CFLAR, DAB2IP, EDA, FADD, FASLG, FEM1B, MADD, MYD88, NOL3, PIDD1, RIPK1, TMBIM1

Exact source: GO:0005123
